Organism: Mus musculus
Source: Rat Genome Database disease ontology annotations
Evidence codes: IAGP association of genotype and phenotype; ISO sequence orthology

Genes annotated directly (1):
- Strc (stereocilin): IAGP from MouseDO; ISO from CTD; ISO from OMIM; 1 more

Disease: autosomal recessive nonsyndromic deafness 16
An autosomal recessive nonsyndromic deafness that is characterized by prelingual onset with severe to profound, stable hearing loss and has material basis in mutation in the STRC gene on chromosome 15q15.
Identifier: DOID:0110471
Synonyms: autosomal recessive deafness 16; AUTOSOMAL RECESSIVE NONSYNDROMIC HEARING LOSS 16; DFNB16; STRC-RELATED CONDITION; STRC-RELATED DISORDERS
Parent terms: is a autosomal recessive nonsyndromic deafness
